# cysteine-S-conjugate beta-lyase activity

Organism: Drosophila melanogaster
Source: Gene Ontology annotations
Aspect: molecular function
Evidence codes: IEA electronic annotation; ISS sequence or structural similarity

Catalysis of the reaction: S-substituted L-cysteine + H2O = a thiol + NH4+ + pyruvate.

Genes annotated directly (1):
- Kyat (Kynurenine aminotransferase): enables, IEA; ISS

Identifier: GO:0047804
Synonyms: cysteine-S-conjugate b-lyase activity
Parent terms: is a carbon-sulfur lyase activity
